# epithelium development

Organism: Homo sapiens
Source: Harmonizome dataset GO Biological Process Annotations 2023
Set type: biological process
Association: gene-biological process associations from curated gene annotations
Measurement: association by literature curation

The process whose specific outcome is the progression of an epithelium over time, from its formation to the mature structure. An epithelium is a tissue that covers the internal or external surfaces of an anatomical structure. (Gene Ontology, GO_0060429)

Genes (155):
ACADVL, ACTL8, AHI1, AKR1C1, AKR1C2, ALDH1A2, ALDOC, ANXA4, ANXA7, APELA, BDH2, BMP2, CASP6, CBR1, CCM2, CD34, CDHR2, CDK1, CES1, CNN3, CPT1A, CTSB, DACT1, DAG1, DHRS9,
DLL1, DLX3, DMBT1, DNPH1, DVL1, EHF, ERRFI1, FGF10, FGF8, FGFR2, FN3K, FOXJ1, FUZ, GATA6, GRHL2, GSTA1, GSTA2, GSTK1, HAND1, HES5, HNRNPH3, IFT122, IHH, INTU, JAK2,
KANK2, KDR, KRIT1, KRT10, KRT12, KRT13, KRT14, KRT15, KRT16, KRT17, KRT19, KRT20, KRT23, KRT24, KRT25, KRT26, KRT27, KRT28, KRT3, KRT31, KRT32, KRT33A, KRT33B, KRT34, KRT35,
KRT36, KRT37, KRT38, KRT39, KRT4, KRT40, KRT6A, KRT9, LGALS3, LHX1, LOC100653049, LOXL3, MANSC4, MEOX1, MFSD2A, MTHFD1, NDRG4, NHERF1, NKX2-5, NKX2-6, OXSR1, PAX2, PAX8, PCNA, PDCD10,
PGK1, PIH1D1, PKD1, PKD2, PPARG, PPP2R3A, PROX1, PTCH1, PTER, RCAN3, RHCG, RIPK4, SALL1, SHH, SIX1, SMO, SNAI2, SOX10, SOX17, SOX18, SOX8, SOX9, SPINK5, SPINT1, STAT1,
STIL, SULT1B1, TAGLN, TAGLN2, TBX1, TBX2, TBX5, TCF21, TGFB1, TIMELESS, TNC, TOLLIP, TPP1, TRIM71, TST, UPK1A, UPK1B, UPK2, UPK3A, VCL, VDAC1, VEGFA, VIL1, WDPCP, WNT2,
WNT3, WNT4, WNT7B, WT1, ZNF358

Link: http://amigo.geneontology.org/amigo/term/GO_0060429
